Organism: Mus musculus
Source: Enrichr library Allen Brain Atlas
Set type: genes expressed above or below the brain average in a brain structure
Resource: http://www.brain-map.org/

Up-regulated or higher (301):
Dcc, Acrbp, ADH1C, Adh4, Adipor2, Agmo, Akr1b1, Aldh1a1, Aldoc, Amigo3, Ampd3, Ankrd24, Ankrd6, Anln, Antkmt, Anxa4, Ap3b1, Apoc2, Arhgef15, Arid1b, Ascl2, Atm, Bard1, Bbs4, Bet1,
C11ORF86, C14ORF93, C1qb, Cacybp, Calr3, Camp, Carmil3, Ccl28, Cd69, Cdc6, Cdca7, Cdh23, Cdh8, Cdhr2, Cdk20, Cds2, Chaf1b, Chrdl1, Chrm5, Chrna5, Cish, Clcn5, Clec5a, Cnr2, Cog8,
Col11a1, Coq7, Corin, Cpa1, Cpa5, Crb1, Crebzf, Crip1, Crispld2, Cryba2, CSHL1, Cstb, Cxcl12, Daam2, Dbx1, Dcst1, Ddc, Ddx3x, Cr2, Dgkq, Dnlz, Dph2, Dpysl5, Ebf1, Edem1,
Egflam, Eml2, Emx2, En1, En2, Esr2, Etfb, Fam184a, Fam47c, Fam8a1, Fan1, Fbn1, Fbp2, Fgd5, Fgf3, Fgfr4, Fign, Foxa1, Gabra6, Galm, Gch1, Get1, Gfral, Glra3, Gls,
Gmps, Gnat2, Gp1bb, Gpc3, Gpc5, Gpr141, Gpr142, Gpr37, Grb10, Gsc2, Gucy2c, Gucy2f, Hcrtr1, Hdac6, Hlx, Htr1a, Icmt, Idh1, Ier3ip1, Ifit1, Ift70b, Igf2, Il27ra, Il36b, Insig1,
Insl6, Ints8, Irx1, Irx2, Itgb5, Kank4, Kcnh8, Kcnj13, Kif26a, Krt4, Krt84, Krtcap2, Lamp3, Lctl, Lep, Lhx5, Lims1, Lipt1, Lpar1, Lrrc69, Lsm5, Mab21l1, Maob, Mapk15, Marchf8,
Mccc1, MMP23B, Mrap2, Pip, Mthfd2l, Mvd, Mybph, Myl9, Myom1, Myom3, Nanog, NAT6, Nhlh2, Nkain4, Nlrc4, Nme5, Nol7, Notch4, Nr1h4, Nsun4, Nsun6, Ntf3, Ntn1, Ntrk1, Nup210,
Nupr1, Oat, Odf4, Omp, Optn, OR13C8, Or1l8, OR2T8, Or4q3, Or52h1, Otp, Pafah1b3, Pax3, Pax7, Pbx3, Pcdhac1, Pcsk4, Pdcl2, Pde1c, Pde3a, Pdgfrl, Pdilt, Pdlim2, Pgghg, Pirb,
Pkd1l2, Plb1, Plch1, Plod1, Plod2, Pou2af3, Ppil3, Ppp1r3d, Ppp2r2b, Prdm9, Prkn, Prr11, Prr5, Prr5l, Psme1, Ptger4, Tns1, Rassf1, Rassf8, Rcan3, Reg3a, Rgn, Rgs5, Rhoc, Rimklb,
Rit2, Rnf111, Rnf152, Ropn1l, Rtn4ip1, Rtp2, Sardh, Cd36, Scarb1, Sdc2, Sec24a, Sema3b, Sergef, Serpina11, Serpinb7, Sh2d1a, Sh2d7, Slc10a4, Slc15a3, Slc17a2, Slc17a8, Slc18a2, Slc22a3, Slc24a5, Slc25a13, Slc39a11,
Slc46a2, Slc67a1, Slc6a1, Slc6a12, Slc6a3, Slc6a4, Slco3a1, Slitrk6, Smoc1, Snrpd2, Sntg2, Snx33, Snx6, Sox5, Spa17, Spag16, Spag4, Spag6, Spg7, Sptlc3, Srfbp1, Stard10, Steap4, Syt9, Tacr3,
Tbc1d8b, Tcn2, Tespa1, Tex11, Tff3, Tfpi, Tm4sf20, Tmc1, Tmco1, Tmem204, Tmlhe, Tnip3, Tph2, Traf5, Trappc5, Tshz2, Tssk4, Ttc12, Tubgcp3, Twist2, Umod, Vipr2, Wfdc1, Wwp2, Zbtb2

Down-regulated or lower (300):
Acap3, Adam2, Adamdec1, Adipor1, Ahdc1, Aloxe3, Ambra1, Ano7, Ap4s1, Apoa1, Arb2a, Por, Arpc2, Atl2, Atp9a, Atxn3, Bicdl1, C11ORF68, C15ORF27, C15ORF52, C1ORF112, C1ORF146, C3ORF38, C4ORF47, C9ORF131,
C9ORF173, C9ORF78, Calhm6, Casp3, Ccdc12, Ccdc122, Ccdc154, Ccdc9, Ccdc92, Chtf8, Cib4, Cntrob, Crb2, Crebbp, Crtc1, Csad, Cse1l, Ctdnep1, Ctdspl, Ctdspl2, Ctrc, Ctsg, Ctsw, Cwc25, Cwc27,
Cyrib, Dbx2, Dcaf1, Ddx54, Dele1, Derl1, Dgki, Dnase2b, Dnhd1, Dok3, Dot1l, Dpm1, Drc5, Ebna1bp2, Eif1ad, Eif5b, Elovl4, Hlf, Exoc8, Fam131a, Fam81a, Fezf2, Fkbp5, Fndc7, Fstl4,
Furin, Fuz, Fzd1, Gabra5, Gemin8, Gfod2, Gimap1-gimap5, Gins2, Gkn1, Glmn, Glp2r, Gmeb2, Gnb1, Gng10, Gnl1, Gnrh1, Golga2, Gpbp1l1, Gpr137c, Hdac9, Hdhd5, Hebp1, Hhipl1, Hira, Hmgxb3,
Hnrnpm, Hoxb4, Hpd, Hpgds, Hrh3, Hsf1, Hycc1, Ier5l, Il17rd, Il4ra, Imp4, Inpp4b, Insm1, Irs2, Jph1, Kcnab1, Kctd13, Kctd2, Rbp2, Kif2b, Klf9, Klhl30, Klhl8, Lactb2, Lamb3,
Lhx2, Lhx6, Limd2, Limk1, Lingo3, Lipk, Lpcat2, Lrfn4, Lrrc2, LTO1, Ltv1, Mafb, Manbal, Mccc2, Mcl1, Mcub, Mdga2, Med13l, Med25, Med9, Mef2a, Met, Mettl4, Mical2, Mlec,
Mmd, Mmp10, Mob1a, Msh2, Mtif3, Mtmr3, Nat10, Nat14, Ndufb11, Ndufs4, Necab1, Nek11, Nek7, Nfxl1, Nlrp4e, Noc4l, Npm2, Nqo1, Nrn1, Nsd1, Nxt1, Orc4, Pcdh7, Pcdh8, Pds5b,
Pdxp, Phf13, Phf5a, Phrf1, Piga, Piwil2, Pkp2, Plagl1, Plch2, Plekha4, Polr3d, Ppdpf, Ppil4, Ppp1r3g, Ppp3ca, Prdm15, Prkcg, Prrg2, Psmd9, Qtrt2, Rab39b, Rab40b, Rad54l2, Rasa3, Rbm12,
Rem2, Rev1, Ribc1, Rnf146, Ro60, Ror2, Rpia, Rps6kb1, Rrn3, Rrp9, Rsf1, Rtl1, Rtl3, Runx1t1, Sack1a, Scamp2, Sdhaf2, Serpinc1, Sertad1, Shld2, Ska1, Slc12a9, Slc25a14, Slc25a16, Slc25a20,
Slc41a1, Slc50a1, Slco1c1, Slk, Sorcs2, Sost, Spaca4, Spin4, Spock1, Spp2, Srsf7, Ssh1, St3gal2, Stox1, Sun5, Taf1c, Taf8, Tbc1d22b, Tbccd1, Tcp1, Tdrd6, Tet3, Tfdp1, Them5, Tia1,
Tmco6, Tmem132d, Tmem215, Tmtc1, Tnfaip8l2, Tnfrsf25, Tnni2, Tnxb, Treh, Trem2, Trim45, Ttc13, Txk, Uhrf2, Usp13, Usp15, Usp28, Usp30, Usp36, Vegfc, Vgll3, Vwc2, Wdr35, Wdr76, Wdr91,
Wtap, Wwc2, Xpa, Xpo7, Yme1l1, Zap70, Zbtb12, Zbtb24, Zc3h3, Zfand1, Zfp287, Zfp335, Zfp451, Zfp507, Zfp553, Zfp629, Zfp775, Zfp92, Zgpat, Zmynd10, ZNF383, ZNF646, ZNF7, ZNF839, Sp2

Gene set: mantle zone of r1BM
